Pericytes, Foot
Mus musculus, singleCellBase

Papers: Single-cell transcriptomic analysis identifies extensive heterogeneity in the cellular composition of mouse Achilles tendons
Tissue: Foot

Markers, PMID 32877217 (1):
- Mcam (melanoma cell adhesion molecule)
